Photorhabdus laumondii subsp. laumondii TTO1: curated Gene Ontology annotations
Source: UniProt-GOA
Evidence codes: IDA direct assay; ISS sequence or structural similarity

glycerol metabolic process (biological process, GO:0006071)
- glpK (Glycerol kinase): involved in, ISS

lipid A biosynthetic process (biological process, GO:0009245)
- pagP (Lipid A acyltransferase PagP): involved in, ISS

symbiont-mediated disruption of host cellular anatomical structure (biological process, GO:0052008)
- plu1961 (XaxB): involved in, IDA PMID:24188660

symbiont-mediated perturbation of host cell cycle progression (biological process, GO:0044071)
- cif (Protein-glutamine deamidase Cif): involved in, IDA PMID:19225106; involved in, IDA PMID:19308257

symbiont-mediated perturbation of host cytoskeleton (biological process, GO:0052039)
- plu1962 (XaxA): involved in, IDA PMID:24188660

cell outer membrane (cellular component, GO:0009279)
- pagP: located in, ISS

cytoplasm (cellular component, GO:0005737)
- sdhE (FAD assembly factor SdhE): located in, ISS
- trmJ (tRNA (cytidine/uridine-2'-O-)-methyltransferase TrmJ): located in, ISS

extracellular region (cellular component, GO:0005576)
- cif: located in, ISS

host cell nucleus (cellular component, GO:0042025)
- cif: located in, ISS; is active in, ISS

plasma membrane (cellular component, GO:0005886)
- corA (Magnesium transport protein CorA): located in, ISS
- gdx (Guanidinium exporter): located in, ISS
- lsrA (Autoinducer 2 import ATP-binding protein LsrA): located in, ISS
- malG (Maltose/maltodextrin transport system permease protein MalG): located in, ISS
- malF (Maltose/maltodextrin transport system permease protein MalF): located in, ISS
- alx (Manganese exporter Alx): located in, ISS

pore complex (cellular component, GO:0046930)
- tcdA1 (Insecticidal toxin complex protein TcdA1): part of, IDA PMID:23515159

O-palmitoyltransferase activity (molecular function, GO:0016416)
- pagP: enables, ISS

aminoacyltransferase activity (molecular function, GO:0016755)
- plu0297 (Cyclo(L-leucyl-L-leucyl) synthase): enables, IDA PMID:19430487

glycerol kinase activity (molecular function, GO:0004370)
- glpK: enables, ISS

protein homodimerization activity (molecular function, GO:0042803)
- hemF (Oxygen-dependent coproporphyrinogen-III oxidase): enables, ISS

protein-glutamine glutaminase activity (molecular function, GO:0050568)
- cif: enables, ISS

ribonucleoside triphosphate phosphatase activity (molecular function, GO:0017111)
- plu0558 (Inosine/xanthosine triphosphatase): enables, ISS

tRNA (cytidine(32)-2'-O-ribose)-methyltransferase activity (molecular function, GO:0106339)
- trmJ: enables, ISS

tRNA (cytidine(32)/uridine(32)-2'-O-ribose)-methyltransferase activity (molecular function, GO:0160206)
- trmJ: enables, ISS

toxin activity (molecular function, GO:0090729)
- cif: enables, IDA PMID:19225106; enables, IDA PMID:19308257

transaldolase activity (molecular function, GO:0004801)
- tal (Transaldolase): enables, ISS
